Organism: Homo sapiens
Source: Harmonizome dataset Sanger Dependency Map Cancer Cell Line Proteomics
Set type: cell line
Association: gene-cell line associations by differential expression of genes across cell lines
Measurement: protein expression by mass spectrometry

Higher abundance (98):
ACO1 ACSL1 ACSL4 ADAM1A AKR1B1 ALDH1A2 ALDH1B1 ARL2BP ASAP1 C3 CAVIN2 CHTF8 CLIP2 CRTC2 CRYZ CSPG4 CTSZ CYFIP1 DNAAF10 DTD1 DTX4 EEA1 EGLN1 EMC10 EPPK1
EPS8L2 ERCC6L ERVK-5 FABP3 FDXR FILIP1 GLIPR2 GRHPR GTF2E1 GTPBP3 HIRIP3 HMGA2 IAH1 IGF2BP2 IL18R1 IRF3 KIF1A KLRG2 LACTB2 LMCD1 LOC101928572 LPP MAN1B1 MAP2K4 MED4
MVP NDUFA1 NOL8 NUP85 OARD1 OPLAH PAWR PCBD1 PDZK1IP1 PFDN4 PFKP PLD2 PLEKHF2 PPIF PTRHD1 QPRT QTRT1 RBX1 RNASEH2A SAP130 SENP3 SMC1B SNX18 SOD2 SP3
SPDL1 SQLE STAT1 SUN5 TCOF1 TFG TLN1 TNS1 TOE1 TRIP10 TSC22D2 TTC17 UBAP1 UBE2B UBE2D3 USP47 UXS1 VMA21 VPS37A WASH6P XIAP ZFC3H1 ZNF579

Lower abundance (100):
- AAGAB (alpha and gamma adaptin binding protein)
- ACOT8 (acyl-CoA thioesterase 8)
- ARID1A (AT-rich interaction domain 1A)
- ATF4 (activating transcription factor 4)
- ATP2A3 (ATPase sarcoplasmic/endoplasmic reticulum Ca2+ transporting 3)
- ATRN (attractin)
- BCLAF1 (BCL2 associated transcription factor 1)
- BCS1L (BCS1 ubiquinol-cytochrome c reductase complex chaperone)
- BRD2 (bromodomain containing 2)
- BRI3BP (BRI3 binding protein)
- C8orf82 (chromosome 8 open reading frame 82)
- CARMIL1 (capping protein regulator and myosin 1 linker 1)
- CATSPER3 (cation channel sperm associated 3)
- CCDC47 (coiled-coil domain containing 47)
- CDC23 (cell division cycle 23)
- CLASRP (CLK4 associating serine/arginine rich protein)
- CPT2 (carnitine palmitoyltransferase 2)
- CTNNBL1 (catenin beta like 1)
- CYB5R1 (cytochrome b5 reductase 1)
- DDX43 (DEAD-box helicase 43)
- DDX5 (DEAD-box helicase 5)
- DHX9 (DExH-box helicase 9)
- DYSF (dysferlin)
- EFTUD2 (elongation factor Tu GTP binding domain containing 2)
- EHMT1 (euchromatic histone lysine methyltransferase 1)
- EMC1 (ER membrane protein complex subunit 1)
- FBLL1 (fibrillarin like rRNA 2'-O-methyltransferase 1)
- GOLGA7 (golgin A7)
- GSTM3 (glutathione S-transferase mu 3)
- HMG20A (high mobility group 20A)
- HNRNPL (heterogeneous nuclear ribonucleoprotein L)
- HTATSF1 (HIV-1 Tat specific factor 1)
- IFIT3 (interferon induced protein with tetratricopeptide repeats 3)
- INTS12 (integrator complex subunit 12)
- JMJD7 (jumonji domain containing 7)
- KDM2A (lysine demethylase 2A)
- KIAA2013 (KIAA2013)
- KIF13A (kinesin family member 13A)
- LSM14B (LSM family member 14B)
- LSS (lanosterol synthase)
- LYRM7 (LYR motif containing 7)
- MAP2K3 (mitogen-activated protein kinase kinase 3)
- MATR3 (matrin 3)
- MED10 (mediator complex subunit 10)
- MTMR14 (myotubularin related protein 14)
- NAT10 (N-acetyltransferase 10)
- NDUFAF4 (NADH:ubiquinone oxidoreductase complex assembly factor 4)
- NIPBL (NIPBL cohesin loading factor)
- NME3 (NME/NM23 nucleoside diphosphate kinase 3)
- NR1I3 (nuclear receptor subfamily 1 group I member 3)
- NRF1 (nuclear respiratory factor 1)
- NUP107 (nucleoporin 107)
- NUP98 (nucleoporin 98 and 96 precursor)
- NXF1 (nuclear RNA export factor 1)
- OSBPL11 (oxysterol binding protein like 11)
- P2RX4 (purinergic receptor P2X 4)
- PAF1 (PAF1 component of Paf1/RNA polymerase II complex)
- PKIG (cAMP-dependent protein kinase inhibitor gamma)
- PLRG1 (pleiotropic regulator 1)
- PNISR (PNN interacting serine and arginine rich protein)
- PNN (pinin, desmosome associated protein)
- PREB (prolactin regulatory element binding)
- PRPF19 (pre-mRNA processing factor 19)
- RBM15 (RNA binding motif protein 15)
- RBM39 (RNA binding motif protein 39)
- RBMX (RNA binding motif protein X-linked)
- REXO4 (RNA exonuclease 4)
- RFC5 (replication factor C subunit 5)
- RMDN3 (regulator of microtubule dynamics 3)
- RPP30 (ribonuclease P/MRP subunit p30)
- RPS27 (ribosomal protein S27)
- SAP18 (Sin3A associated protein 18)
- SF3B1 (splicing factor 3b subunit 1)
- SFPQ (splicing factor proline and glutamine rich)
- SHCBP1 (SHC binding and spindle associated 1)
- SLC25A11 (solute carrier family 25 member 11)
- SLC35E1 (solute carrier family 35 member E1)
- SMARCA4 (SWI/SNF related BAF chromatin remodeling complex subunit ATPase 4)
- SMARCA5 (SNF2 related chromatin remodeling ATPase 5)
- SMU1 (SMU1 DNA replication regulator and spliceosomal factor)
- SNRPA1 (small nuclear ribonucleoprotein polypeptide A')
- SNRPD2 (small nuclear ribonucleoprotein D2 polypeptide)
- SRSF1 (serine and arginine rich splicing factor 1)
- SRSF6 (serine and arginine rich splicing factor 6)
- TMEM184C (transmembrane protein 184C)
- TOP2A (DNA topoisomerase II alpha)
- TP53I3 (tumor protein p53 inducible protein 3)
- TPX2 (TPX2 microtubule nucleation factor)
- TRIM27 (tripartite motif containing 27)
- TRIM33 (tripartite motif containing 33)
- TRMT2B (tRNA methyltransferase 2B)
- U2SURP (U2 snRNP associated SURP domain containing)
- VDAC3 (voltage dependent anion channel 3)
- VRK1 (VRK serine/threonine kinase 1)
- ZBTB32 (zinc finger and BTB domain containing 32)
- ZBTB38 (zinc finger and BTB domain containing 38)
- ZBTB7A (zinc finger and BTB domain containing 7A)
- ZFAND5 (zinc finger AN1-type containing 5)
- ZMPSTE24 (zinc metallopeptidase STE24)
- ZNF326 (zinc finger protein 326)

Set: LB2241-RCC
Link: https://cellmodelpassports.sanger.ac.uk/passports/SIDM00186
